Compound: betaine
Organism: Homo sapiens
Source: Probes & Drugs

Targets (4):
- ALDH1A1 (aldehyde dehydrogenase 1 family member A1): biochemical pActivity 4.35
- AMPC: biochemical pActivity 5.2
- BHMT (betaine--homocysteine S-methyltransferase): substrate
- LMNA (lamin A/C): biochemical pActivity 7.5
